Organism: Caenorhabditis elegans
Source: WormEnrichr library Coexpression Predicted GO Biological Process 2018
Set type: genes predicted for the term from their co-expression with genes already linked to it

Genes (108):
- icp-1 (Inner centromere protein ARK-binding domain-containing protein)
- parg-1 (Poly(ADP-ribose) glycohydrolase 1;poly(ADP-ribose) glycohydrolase)
- mus-101 (BRCT domain-containing protein)
- tftc-3 (TPR_REGION domain-containing protein)
- spt-16 (FACT complex subunit spt-16)
- hcp-4 (HoloCentric chromosome binding Protein)
- coh-3 (Rad21/Rec8-like protein C-terminal eukaryotic domain-containing protein)
- isw-1 (Chromatin-remodeling complex ATPase chain isw-1)
- nrde-1 (Dynein regulatory complex subunit 7;SWIM-type domain-containing protein)
- rod-1 (Kinetochore-associated protein rod-1)
- spd-2 (Spindle-defective protein 2)
- coh-4 (Rad21/Rec8-like protein C-terminal eukaryotic domain-containing protein)
- such-1 (Suppressor of spindle checkpoint defect 1)
- drsh-1 (Ribonuclease 3)
- zen-4 (Kinesin-like protein)
- klp-19 (Kinesin-like protein klp-19)
- hcp-2 (HoloCentric chromosome binding Protein)
- mog-1 (putative pre-mRNA-splicing factor ATP-dependent RNA helicase mog-1)
- shq-1 (Protein SHQ1 homolog)
- thoc-2 (THO complex subunit 2)
- fcd-2 (FANCD2)
- nmy-2 (Myosin-11)
- sin-3 (Paired amphipathic helix protein sin-3)
- gon-4 (GON-4-like protein)
- npp-8 (Nucleoporin Nup133/Nup155-like C-terminal domain-containing protein;Nucleoporin Nup133/Nup155-like N-terminal domain-containing protein;Nucleoporin_N domain-containing protein)
- mut-7 (Exonuclease mut-7)
- cid-1 (4Fe-4S ferredoxin-type domain-containing protein)
- trr-1 (Transcription-associated protein 1)
- mcm-4 (DNA replication licensing factor mcm-4)
- gld-3 (Defective in germ line development protein 3)
- efl-1 (E2F/DP family winged-helix DNA-binding domain-containing protein)
- dcr-1 (Death-promoting deoxyribonuclease)
- rcq-5 (ATP-dependent DNA helicase)
- bmk-1 (Kinesin-like protein)
- dna-2 (DNA replication ATP-dependent helicase/nuclease DNA2)
- smc-4 (Structural maintenance of chromosomes protein 4)
- him-1 (Structural maintenance of chromosomes protein 1)
- rad-50 (DNA repair protein rad-50;Zinc-hook domain-containing protein)
- immt-2 (MICOS complex subunit MIC60-2)
- tim-1 (Protein timeless homolog)
- T16G12.6 (Exportin-T)
- mcm-10 (Protein MCM10 homolog)
- zyg-9 (Zygote defective protein 9)
- pold-1 (DNA polymerase delta catalytic subunit)
- npp-6 (NUP160 middle TPR domain-containing protein)
- rrf-3 (RNA-directed RNA polymerase)
- cku-70 (Ku domain-containing protein)
- sftb-1 (Splicing factor 3B subunit 1 domain-containing protein)
- nfi-1 (Nuclear factor I family protein)
- npp-10 (Nuclear pore complex protein Nup98)
- drh-3 (Helicase ATP-binding domain-containing protein)
- rgr-1 (Mediator of RNA polymerase II transcription subunit 14)
- pash-1 (DRBM domain-containing protein)
- tpp-2 (Tripeptidyl-peptidase 2)
- npp-21 (TPR_MLP1_2 domain-containing protein)
- npp-14 (Nuclear pore complex protein 14)
- smgl-2 (ATP-dependent RNA helicase DHX34)
- sep-1 (Separin homolog sep-1)
- rga-3 (Rho-GAP domain-containing protein)
- mes-4 (Histone-lysine N-methyltransferase mes-4)
- msh-6 (DNA mismatch repair protein)
- cfp-1 (CXXC-type zinc finger protein 1)
- msh-2 (DNA mismatch repair proteins mutS family domain-containing protein)
- aspm-1 (Calponin-homology (CH) domain-containing protein)
- hira-1 (Protein HIRA;Protein HIRA-like C-terminal domain-containing protein)
- npp-15 (Nuclear pore complex protein 15)
- nop-1 (Pseudocleavage protein nop-1)
- mel-28 (Protein mel-28)
- ego-1 (RNA-directed RNA polymerase)
- F25G6.9 (Signal recognition particle 14 kDa protein)
- spd-5 (Spindle-defective protein 5)
- F56D2.2 (RBR-type E3 ubiquitin transferase)
- cua-1 (P-type Cu(+) transporter)
- drp-1 (Dynamin-1-like protein drp-1)
- ani-1 (Anillin-like protein 1)
- rcor-1 (REST corepressor rcor-1)
- nasp-2 (Tetratricopeptide SHNi-TPR domain-containing protein)
- let-363 (Target of rapamycin homolog)
- htp-3 (HORMA domain-containing protein)
- hcp-1 (HoloCentric chromosome binding Protein)
- rrf-1 (RNA-directed RNA polymerase)
- apc-1 (Anaphase-promoting complex subunit 1)
- plk-1 (Serine/threonine-protein kinase plk-1)
- polq-1 (DNA polymerase theta)
- pole-1 (DNA polymerase epsilon catalytic subunit)
- ubr-5 (E3 ubiquitin-protein ligase UBR5)
- ints-2 (INTegrator complex Subunit homolog)
- lex-1 (Tat-binding homolog 7)
- glp-1 (glp-1/Notch intracellular domain)
- mre-11 (Double-strand break repair protein mre-11)
- npp-3 (Nuclear Pore complex Protein)
- tbcd-1 (Tubulin-specific chaperone D)
- him-17 (High Incidence of Males (increased X chromosome loss))
- aap-1 (SH2 domain-containing protein)
- msh-5 (MutS protein homolog 5)
- hsr-9 (Protein hsr-9)
- mtr-4 (mRNA transport homolog 4)
- eri-1 (3'-5' exonuclease eri-1)
- eri-5 (Protein kinase domain-containing protein;Tudor domain-containing protein)
- athp-2 (Bromodomain adjacent to zinc finger domain protein 1A)
- met-2 (Histone-lysine N-methyltransferase met-2)
- rtel-1 (Regulator of telomere elongation helicase 1 homolog)
- wrn-1 (ATP-dependent helicase wrn-1)
- atl-1 (Serine/threonine-protein kinase ATR;non-specific serine/threonine protein kinase)
- scc-1 (Sister chromatid cohesion protein 1)
- atm-1 (Serine/threonine-protein kinase ATM)
- apc-17 (Anaphase-promoting complex subunit 1)
- gcn-2 (Eukaryotic translation initiation factor 2-alpha kinase gcn-2)

Set: nuclear-transcribed mRNA catabolic process, nonsense-mediated decay (GO:0000184)
